Organism: Danio rerio
Source: FishEnrichr library Phenotype GeneRIF Predicted zscore
Set type: genes predicted for the term from their co-expression with genes already linked to it

Genes (91):
- actc2 (actin, alpha, cardiac muscle 2)
- actn3a (actinin alpha 3a)
- arxa (aristaless related homeobox a)
- ascl1b (achaete-scute family bHLH transcription factor 1b)
- atp1a2a (ATPase Na+/K+ transporting subunit alpha 2a)
- boc (BOC cell adhesion associated, oncogene regulated)
- cav1 (caveolin 1)
- cav3 (caveolin 3)
- cdh2 (cadherin 2, type 1, N-cadherin (neuronal))
- cdon (cell adhesion associated, oncogene regulated)
- chrnd (cholinergic receptor nicotinic delta subunit)
- col11a2 (collagen, type XI, alpha 2)
- col18a1a (collagen type XVIII alpha 1 chain a)
- col2a1a (collagen, type II, alpha 1a)
- col4a5 (collagen type IV alpha 5 chain)
- col4a6 (collagen, type IV, alpha 6)
- cxcl12b (C-X-C motif chemokine ligand 12b)
- dbx1b (developing brain homeobox 1b)
- dla (deltaA)
- dld (deltaD)
- dmd (dystrophin)
- dtnba (dystrobrevin, beta a)
- efemp2a (EGF-like fibulin extracellular matrix protein 2a)
- egfl6 (EGF like domain multiple 6)
- epha4a (eph receptor A4a)
- fabp1b.1 (fatty acid binding protein 1b, tandem duplicate 1)
- fbn3 (fibrillin 3)
- fgfr2 (fibroblast growth factor receptor 2)
- flncb (filamin C, gamma b (actin binding protein 280))
- fras1 (Fraser extracellular matrix complex subunit 1)
- frem3 (Fras1 related extracellular matrix 3)
- gamt (guanidinoacetate N-methyltransferase)
- gatm (glycine amidinotransferase (L-arginine:glycine amidinotransferase))
- gja2 (gap junction protein, alpha 2)
- gli1 (GLI family zinc finger 1)
- gli2a (GLI family zinc finger 2a)
- gpib (glucose-6-phosphate isomerase b)
- hoxb8a (homeobox B8a)
- hoxc9a (homeobox C9a)
- hoxd4a (homeobox D4a)
- hsp90aa1.1 (heat shock protein 90 alpha family class A member 1, tandem duplicate 1)
- igf2bp1 (insulin like growth factor 2 mRNA binding protein 1)
- isl2a (ISL LIM homeobox 2a)
- jam3b (junctional adhesion molecule 3b)
- lama5 (laminin subunit alpha 5)
- lfng (LFNG O-fucosylpeptide 3-beta-N-acetylglucosaminyltransferase)
- lrrc39 (leucine rich repeat containing 39)
- macf1a (microtubule actin crosslinking factor 1a)
- mdka (midkine a)
- mef2ca (myocyte enhancer factor 2ca)
- meis1b (Meis homeobox 1 b)
- meis3 (myeloid ecotropic viral integration site 3)
- msrb3 (methionine sulfoxide reductase B3)
- mybpc2b (myosin binding protein Cb)
- myh10 (myosin, heavy chain 10, non-muscle)
- myhz2 (myosin, heavy polypeptide 2, fast muscle specific)
- mylpfa (myosin light chain, phosphorylatable, fast skeletal muscle a)
- myo18aa (myosin XVIIIAa)
- myo18ab (myosin XVIIIA b)
- nes (nestin)
- neurog1 (neurogenin 1)
- ngs (notochord granular surface)
- nkx6-1 (NK6 homeobox 1)
- notch3 (notch receptor 3)
- nr2f1a (nuclear receptor subfamily 2, group F, member 1a)
- pdlim7 (PDZ and LIM domain 7)
- plod1a (procollagen-lysine, 2-oxoglutarate 5-dioxygenase 1a)
- pou3f2b (POU class 3 homeobox 2b)
- ppp2r3a (protein phosphatase 2, regulatory subunit B'', alpha)
- ptch2 (patched 2)
- rapsn (receptor-associated protein of the synapse, 43kD)
- rock2a (rho-associated, coiled-coil containing protein kinase 2a)
- rpl22 (ribosomal protein L22)
- rpl5a (ribosomal protein L5a)
- sgca (sarcoglycan, alpha)
- smad1 (SMAD family member 1)
- smyd1a (SET and MYND domain containing 1a)
- smyd1b (SET and MYND domain containing 1b)
- smyhc1 (slow myosin heavy chain 1)
- stac3 (SH3 and cysteine rich domain 3)
- styxl2 (serine/threonine/tyrosine interacting like 2)
- tmod4 (tropomodulin 4 (muscle))
- tnni2a.4 (troponin I type 2a (skeletal, fast), tandem duplicate 4)
- tnnt2c (troponin T2c, cardiac)
- tnnt3a (troponin T type 3a (skeletal, fast))
- trim63a (tripartite motif containing 63a)
- unc45b (unc-45 myosin chaperone B)
- vclb (vinculin b)
- vdac2 (voltage-dependent anion channel 2)
- zeb1b (zinc finger E-box binding homeobox 1b)
- znf503 (zinc finger protein 503)

Gene set: skeletal muscle myosin thick filament assembly
